Organism: Homo sapiens
Source: Human Phenotype Ontology gene annotations

Genes with this phenotype in their diseases (23):
- ALPK3 (alpha kinase 3): cardiomyopathy, familial hypertrophic 27 (OMIM:618052, 1/12)
- ANK2 (ankyrin 2): cardiac arrhythmia, ankyrin-B-related (OMIM:600919, 1/25)
- CACNA1C (calcium voltage-gated channel subunit alpha1 C): long QT syndrome 8 (OMIM:618447, 1/8)
- CALM2 (calmodulin 2): long QT syndrome 15 (OMIM:616249, 1/1)
- CAV3 (caveolin 3): long QT syndrome 9 (OMIM:611818, 2/5)
- DST (dystonin): lethal congenital contracture syndrome 12 (OMIM:621511, 1/1)
- EMD (emerin): dilated cardiomyopathy 3C (OMIM:301163, 1/1)
- FEM1B (fem-1 homolog B): neurodevelopmental disorder with behavioral, ear, and skeletal abnormalities (OMIM:621263, 1/1)
- GFM2 (GTP dependent ribosome recycling factor mitochondrial GFM2): combined oxidative phosphorylation deficiency 39 (OMIM:618397, 2/2)
- GNB2 (G protein subunit beta 2): sick sinus syndrome 4 (OMIM:619464, 5/11)
- HCN4 (hyperpolarization activated cyclic nucleotide gated potassium channel 4): sick sinus syndrome 2, autosomal dominant (OMIM:163800, 13/13)
- HEPHL1 (hephaestin like 1): pili torti-developmental delay-neurological abnormalities syndrome (OMIM:261990, 1/1)
- KCNA5 (potassium voltage-gated channel subfamily A member 5): atrial fibrillation, familial, 7 (OMIM:612240, 3/21)
- KCNE1 (potassium voltage-gated channel subfamily E regulatory subunit 1): long QT syndrome 5 (OMIM:613695, 2/2)
- LMNA (lamin A/C): dilated cardiomyopathy 1A (OMIM:115200, 4/40)
- MYO1H (myosin IH): central hypoventilation syndrome, congenital, 2, and autonomic dysfunction (OMIM:619482, 1/3)
- POPDC1 (popeye domain cAMP effector 1): autosomal recessive limb-girdle muscular dystrophy type 2X (OMIM:616812, 1/3)
- POPDC2 (popeye domain cAMP effector 2): Cardiac Conduction Disease with or without Dilated Cardiomyopathy 2 (OMIM:621367, 1/3)
- PRKAG2 (protein kinase AMP-activated non-catalytic subunit gamma 2): hypertrophic cardiomyopathy 6 (OMIM:600858)
- SCN5A (sodium voltage-gated channel alpha subunit 5): sick sinus syndrome 1 (OMIM:608567)
- TBX5 (T-box transcription factor 5): Holt-Oram syndrome (OMIM:142900, 3/3)
- TNNI3K (TNNI3 interacting kinase): cardiac conduction disease with or without dilated cardiomyopathy 1 (OMIM:616117)
- TNNT2 (troponin T2, cardiac type): dilated cardiomyopathy 1D (OMIM:601494, 2/20)

Phenotype: Sinus bradycardia
Bradycardia related to a mean resting sinus rate of less than 50 beats per minute.
Identifier: HP:0001688
Parent terms: is a Bradycardia; is a Abnormal electrophysiology of sinoatrial node origin
